Organism: Homo sapiens
Source: Harmonizome dataset HMDB Metabolites of Enzymes
Set type: metabolite
Association: protein-metabolite associations by manual literature curation
Measurement: association by literature curation

Genes (34):
APOA1, APOA4, APOA5, APOB, APOC3, APOE, CD36, CEL, CES1, CETP, CPT1A, CPT1B, CPT2, DGAT1, DGAT2, LIPA, LIPC, LIPE, LIPF, LIPG, LPL, MGLL, MOGAT1, MOGAT2, MOGAT3,
MTTP, P4HB, PLB1, PNLIP, PNLIPRP1, PNLIPRP2, PNPLA3, PNPLA4, SLC27A1

Gene list: TG(20:3(5Z,8Z,11Z)/24:0/20:4(8Z,11Z,14Z,17Z))
Link: http://www.hmdb.ca/metabolites/HMDB50990
